# deafness, dystonia, and cerebral hypomyelination

Organism: Rattus norvegicus
Source: Rat Genome Database disease ontology annotations
Evidence codes: ISO sequence orthology

A syndrome characterized by motor and intellectual disabilities, dystonia, sensorineural deafness, white-matter changes and disorganization of the Golgi apparatus that has material basis in heterozygous mutation in the BCAP31 gene on chromosome Xq28.

Genes annotated directly (1):
- Bcap31 (B-cell receptor-associated protein 31): ISO from CTD; ISO from OMIM; ISO from ClinVar PMID:25741868

Identifier: DOID:0112123
Synonyms: BCAP31-related condition; contiguous Abcd1/Dxs1375e deletion syndrome; DDCH; severe motor and intellectual disabilities-sensorineural deafness-dystonia syndrome; severe motor and intellectual disabilities-sensorineural hearing loss-dystonia syndrome
Parent terms: is a X-linked dominant disease; is a chromosomal disease; is a syndrome; is a Multiple Abnormalities
